Organism: Homo sapiens
Source: ChEA3 tissue library, cervix
Content: genes co-expressed with the factor in samples of this tissue

Co-expressed genes (300):
RP11-46H11.2, AC103563.4, RP11-97O12.3, RP13-977J11.5, MTND2P13, IGHV3-42, RTP2, PHB1P10, GOLGA8G, NDUFB4P12, NXPH4, RP11-263K19.8, AC132008.1, ENTPD2, BPIFB4, RP5-875O13.7, OR8H1, CNN2P7, GALR3, GS1-466O4.5, CHMP1AP1, RCC2P3, CTD-2587H24.4, GAPDHP56, KRTAP10-5,
OR4S2, RP11-524L6.2, PEX12P1, RP11-366M4.17, AC098831.4, XXBAC-BPG248L24.12, MTND2P15, RP11-1042B17.1, RP11-419C19.3, MTND5P30, OTOF, AC023491.2, LRIT1, SMIM45, RP11-193H5.7, RP11-192C21.1, SLC35E1P1, KIF4CP, NPY4R2, CDK18, GOLGA8F, SLC7A5, RP1-4G17.5, SGCA, SYPL2,
RTN2, PRRT1, ESPNP, ELANE, CTC-554D6.1, CD24P2, IGSF8, ADAMTSL5, CTD-2410N18.5, REEP6, AMHR2, NPFF, CTB-162E12.1, MEF2B, RP11-114H7.2, TMEM94, RPS26P2, NPTX1, RP11-425L10.1, ASIC3, PSD2, RGL3, AC139712.2, HAPLN2, SCN4A,
KLF8P1, INPP5J, ALKAL1, ANO8, CA11, FAM229A, CACNG3, CD70, CROCCP1, TLE2, SYT7, IGLL1, CCDC116, C1QL4, TLE6, PFN1P11, LEFTY1, NEU2, ITIH6, TUFMP1, URGCP-MRPS24, RP11-1J11.1, OR6A2, RP11-430K21.2, YJEFN3,
ICAM5, NDUFA3P6, RP11-251G23.2, ATP2A1, HPD, HOXB5, PEBP4, PPIB, CTSZ, TBC1D28, LAMA1, PCBP2P3, EVI5L, PCSK4, PAQR6, CNN2P9, CH507-9B2.4, CH507-396I9.7, ROGDI, DGKD, RP5-1061H20.3, VKORC1, FOXB2, RP1-169K13.3, PCYOX1L,
CLDND2, MMP15, AC087499.5, MBOAT7, CTC-435M10.3, UNC5A, LGALS3BP, NPY4R, CAMK2N2, AC087163.3, CTD-2616J11.11, RPL36AP53, HOXC4, TRPC6P1, SLC43A3, CHAD, AC009299.5, SFTPC, GARIN6, TMEM37, BPIFA2, CALY, RP11-4M23.4, RP11-159J3.1, RP11-342M3.2,
BOD1P1, EPOR, DCST2, SPDYC, LPAR2, RPL12P36, NLGN2, IQSEC2, RPLP2P1, RCC2P1, WNT6, CHKB-CPT1B, AKAP17A, GAPDHP75, CCDC169-SOHLH2, GPR108, TNNI3, OAF, HHIPL2, PRDX2P2, HOXD4, AC007386.3, SNX19P3, CCR9, RTP1,
NR1H3, PKDCC, PVRIG2P, FBXO41, UCN, HNRNPDLP2, AC009065.1, ANKRD13B, TMEM120A, RPL5P26, CELSR2, PARP3, C19orf73, GIP, RP11-48O20.5, ATP5MC1P7, ENTREP3, C20orf202, ZMYM3, LMAN2, RTN4RL2, DNMT3L, NPR1, LCE5A, FGF21,
H3P44, DLG4, RPL31P3, FAM171A2, HOXD9, ECEL1, DNMT3B, ALG3, GAS2L2, CCER2, MTCO1P18, DENND10P1, USP2, RP11-174O3.1, RP11-566K11.2, BSG, RAB11AP1, YIF1B, TSEN54, ACSF2, DRC4, KREMEN2, ST13P16, RP11-467J12.2, AC104532.2,
CTD-2126E3.5, SRIP3, BAHCC1, RP11-815J4.7, AF121897.4, MTND2P8, SLC25A28, RP11-26H16.4, RP3-399J4.2, PFN1P9, ZGLP1, MTND1P15, MIR1199, ADM5, PPOX, FGFR4, SAXO4, LRRC26, DNAAF3, DPM3, S1PR5, CTD-2587H24.1, CTB-33G10.1, MKRN4P, SLC25A35,
HYAL1, PPM1J, FAM234A, EGLN1P1, AC068522.4, DLX4, RPL37P1, LTBR, FAAHP1, RP11-317N8.4, ABCA2, LPCAT4, RWDD4P2, MAPK11, SIGMAR1, GS1-257G1.1, TRIM3, RPL19P18, RBP5, CRYBB3, CH507-9B2.2, UNK, HOXD11, C6orf136, CXorf58,
SEMA3B, RP11-313M3.1, CRELD1, RP11-651P23.2, UBL4B, SOX12, MCOLN1, AGER, OTX1, PLOD3, FAAH, FRS3, FKBP10, RPL23AP20, MLF2, RASSF1, PPP1R14D, LRFN1, ATG4B, ESPN, ACO2, PIEZO1, GLI1, RP11-5A19.5, GCGR

Transcription factor: RHOXF1 (Rhox homeobox family member 1)
